Organism: Homo sapiens
Source: DisGeNET, all sources
Class: Neoplastic Process

Score below 0.1, mostly text-mined (42):
- KRAS (KRas proto-oncogene, GTPase)
- BRAF (B-Raf proto-oncogene, serine/threonine kinase)
- TP53 (tumor protein p53)
- CEACAM5 (CEA cell adhesion molecule 5)
- TYMS (thymidylate synthetase)
- DPYD (dihydropyrimidine dehydrogenase)
- MTHFR (methylenetetrahydrofolate reductase)
- PIK3CA (phosphatidylinositol-4,5-bisphosphate 3-kinase catalytic subunit alpha)
- ABO (ABO, alpha 1-3-N-acetylgalactosaminyltransferase and alpha 1-3-galactosyltransferase)
- APC (APC regulator of Wnt signaling pathway)
- BAX (BCL2 associated X, apoptosis regulator)
- CAST (calpastatin)
- CD44 (CD44 molecule (IN blood group))
- CDO1 (cysteine dioxygenase type 1)
- CDX2 (caudal type homeobox 2)
- CEACAM3 (CEA cell adhesion molecule 3)
- CEACAM7 (CEA cell adhesion molecule 7)
- GPC1 (glypican 1)
- GUCY2C (guanylate cyclase 2C)
- IGF1R (insulin like growth factor 1 receptor)
- CXCL8 (C-X-C motif chemokine ligand 8)
- KCNQ1 (potassium voltage-gated channel subfamily Q member 1)
- MRC1 (mannose receptor C-type 1)
- MRE11 (MRE11 double strand break repair nuclease)
- PSG2 (pregnancy specific beta-1-glycoprotein 2)
- CXCL12 (C-X-C motif chemokine ligand 12)
- SOX2 (SRY-box transcription factor 2)
- SPP1 (secreted phosphoprotein 1)
- TGFB1 (transforming growth factor beta 1)
- VEGFA (vascular endothelial growth factor A)
- VEGFC (vascular endothelial growth factor C)
- CXCR4 (C-X-C motif chemokine receptor 4)
- PROM1 (prominin 1)
- SASH1 (SAM and SH3 domain containing 1)
- FOXP3 (forkhead box P3)
- CHPT1 (choline phosphotransferase 1)
- CEMIP (cell migration inducing hyaluronidase 1)
- DHDDS (dehydrodolichyl diphosphate synthase subunit)
- PPP1R2C (PPP1R2 family member C)
- MACROD2 (mono-ADP ribosylhydrolase 2)
- MIR149 (microRNA 149)
- MIR4772 (microRNA 4772)

Disease: Stage III Colon Cancer AJCC v7
UMLS: C3146254
